Organism: Homo sapiens
Source: ChEA3 tissue library, all tissues
Content: genes co-expressed with the factor in samples of this tissue

Co-expressed genes (299):
SEMA3E CXADRP3 NMNAT1P3 CRYBB3 RP11-173E2.1 CER1 ERBB4 GRPR SLC2A3 NODAL CLCP1 FZD5 PABPC1P10 PSME4 CTSV VN1R12P OVCH2 CCKBR MAGEB17 CRPPA CTC-260E6.9 SERHL2 RBM44 POM121L6P ADCY10
RP13-726E6.2 BRI3BPP1 SHISA2 ATP6V0E1P1 PTGR1 RHOBTB3 OR5E1P CECR7 SUMO2P14 CTC-260E6.12 TICRR TMEM14B RP11-212D19.5 SERINC5 PLSCR2 HSPE1P19 RP11-758I14.3 OTX2 ENPP7P1 GPR37 POLI ROR2 RP1-128M12.3 PPM1D POTEC
SNRPCP16 RPS3P7 RP11-777F6.3 MAGI3 CALM2 RP11-287J9.1 FGF17 RP11-403I13.9 DACT2 ARHGAP42 SERPINB9 ZNF534 CCNG1 OCLN SNHG33 PDHB GEMIN5 CDK7 LRIG3 MAP3K15 MTCO1P11 CRIPTO CHD1L TPRXL RP11-453N18.1
RP11-131K17.1 AC109631.1 CTD-2311M21.2 PDZK1 RP11-164C12.1 ARSL MAGEA11 SMAD2 KIF16B RGS8 DCPH1 ENPP7P8 ACOX3 ZNF730 ANKRD20A18P AP002962.1 MRPL22 DYNAP ANKRD61 SGPL1 TIGD1 LEFTY2 ZBTB42 CA5B ITPRID1
EIF2S3 WDR72 SBNO1 NPAP1 CFAP69 ZNF471 TEX35 INSL6 ZNF470 AC005077.8 AGO1 ZMYM1 RP11-342L8.2 RGPD5 KIF4B ST8SIA4 RPL32P9 CCDC81 RPS20P33 FBXO15 BNIP3P17 ZNF480 TRMT44 BNIP3P11 RGS9
RAP2B ZNF124 ZNF208 RPS3AP34 RP5-1021I20.4 GSC INTU P3H2 SLC35A3 FRK HTN1 RP11-455G16.1 THUMPD1 FMO5 ERVW-1 ZNF90 DEPDC7 AL023806.1 FGF13 AC008072.1 AC024560.3 SAR1A PCBP3 DAAM1 RP11-346C16.1
ARHGAP28 TMC3 TOGARAM1 RP11-119D9.4 CEP70 ZNF780A TUBE1 EDA TEX9 IGFL4 HTRA4 AKR1B15 ZNF670-ZNF695 CCDC169 TACR2 BAG4 DCP2 VCF1 LRRTM4 ABHD12B SENP5 ENPP7P4 RP11-792A8.1 OLA1P3 ZNF626
FAM184A USP3 ATXN3 LCLAT1 LINC02898 ZNF839P1 FLVCR1 CBR4 TUT4 CCDC90B SPATA6L CHMP1B2P EPPIN RPL7L1P10 KCNV1 LGR5 NXNL2 EFCAB3 FANCL NUDT4 YY2 RP1-76C18.1 ZNF542P RPAP2 SPTLC3
ZIK1 MAK CTD-3145H4.1 PNPLA4 CLOCK DNM1P51 LARP4B MOSPD2 SCAI CLN5 FAM228B EEF1AKMT3 PDHA1 CXADR IQCF3 ALG11 CCDC122 TLR5 UNC13C BMS1P17 DNAJC15 WNK3 SLC22A25 WWOX KLHL28
ANKRD33 NPFFR2 TPH2 PARGP1 CARMIL1 HIBCH ZNF44 ASB3 RP3-454G6.2 TBL1XR1 RP11-113C12.4 CFAP92 TMC2 ACTR10 NOPCHAP1 CCDC148 DSCAM TTC34 UBE2W SALL4 SOHLH2 LAPTM4B ZNF560 ELL2 GLIPR1L2
HACD3 RP11-536C10.3 SKA1 PDE4DIPP4 POU5F2 ERI1 FAM174B TULP1 ZIC2 MSH2 IWS1 XX-CR54.1 BET1 CYP26A1 CYB5R5 EIF4E REDIC1 RP11-646I6.3 EFCAB6 DENND2C PKD1L3 KIAA1328 FICD ACOT11 CTD-2554C21.2
ASPA PDE6A TGIF2 MIPOL1 B4GALT4 ZNF814 HLA-L MTRFR FCRL5 KPNA7 PRDM7 ARID2 ZNF37A RP1-253B10.1 RP11-532F6.2 RP11-749H20.3 ABCA1 PATE4 KLF8 FBXW12 SHC4 ZNF667 ZNF677 IDH1

Transcription factor: ZNF571 (zinc finger protein 571)
